adrenal cortical adenocarcinoma
Homo sapiens, Harmonizome dataset DISEASES Text-mining Gene-Disease Association Evidence Scores

An adrenalcortical carcinoma that originating in the cortex of the adrenal gland and derives_from epithelial cells of glandular origin. (Human Disease Ontology, DOID_3959)

Set type: disease
Association: gene-disease associations from automated text-mining of biomedical literature
Measurement: association by text-mining

Genes (11):
SPRY2, HSD3B1, BAD, SPRY1, CBL, SP1, TYRO3, BIRC5, RET, DECR1, PTEN
